# GCG

Organism: Homo sapiens
Source: miEAA, miRTarBase mature

microRNAs (2):
- hsa-miR-3611
- hsa-miR-4699-5p
